EFHC2 (Homo sapiens): relations recorded in curated interaction databases

EFHC2 interacts with AASDHPPT (IntAct/BioGRID) [PMID 32296183]; ARHGEF5 (IntAct/BioGRID) [PMID 21516116, 25416956, 32296183]; ARMC7 (IntAct/BioGRID) [PMID 25416956]; ARMC8 (IntAct/BioGRID) [PMID 27173435]; ATOSB (IntAct/BioGRID) [PMID 32296183]; CABP2 (IntAct/BioGRID) [PMID 32296183]; CACNB4 (IntAct/BioGRID) [PMID 25910212, 32296183]; CARD9 (IntAct/BioGRID) [PMID 32296183]; CCDC102B (IntAct/BioGRID) [PMID 32296183]; CCDC120 (IntAct/BioGRID) [PMID 25416956, 29892012, 32296183]; CCDC13 (IntAct/BioGRID) [PMID 32296183]; CCDC57 (IntAct/BioGRID) [PMID 32296183]; CCHCR1 (IntAct/BioGRID) [PMID 25416956, 29892012, 32296183]; CCNG2 (BioGRID) [PMID 25416956]; CDKN2A (IntAct/BioGRID) [PMID 27229929]; CLIC3 (IntAct/BioGRID) [PMID 25416956, 31515488]; COPE (IntAct/BioGRID) [PMID 25416956, 32296183]; CPNE2 (IntAct/BioGRID) [PMID 32296183]; CPNE7 (IntAct/BioGRID) [PMID 32296183]; CYFIP1 (IntAct/BioGRID) [PMID 24722188]; DCLK1 (IntAct/BioGRID) [PMID 32296183]; DDX6 (IntAct/BioGRID) [PMID 32296183]; DGCR6 (BioGRID) [PMID 24722188]; DRC7 (IntAct/BioGRID) [PMID 32296183]; EDC3 (IntAct/BioGRID) [PMID 25416956, 29892012, 32296183].
EFHC2 interacts with EFHC1 (IntAct/BioGRID) [PMID 25910212, 32296183]; EGLN3 (IntAct/BioGRID) [PMID 25416956]; EMD (IntAct/BioGRID) [PMID 25416956]; ENKD1 (IntAct/BioGRID) [PMID 32296183]; ERCC3 (IntAct) [PMID 31515488]; ESRRG (IntAct/BioGRID) [PMID 32296183]; EXOC8 (IntAct/BioGRID) [PMID 19060904]; EXOSC5 (IntAct/BioGRID) [PMID 32296183]; FAM107A (BioGRID) [PMID 28604741]; FAM124B (IntAct/BioGRID) [PMID 32296183]; FAM221B (IntAct/BioGRID) [PMID 32296183]; FBXL19 (IntAct/BioGRID) [PMID 32296183]; GEM (IntAct/BioGRID) [PMID 32296183]; GID8 (IntAct/BioGRID) [PMID 27173435]; GLYCTK (IntAct/BioGRID) [PMID 32296183]; GOLGA1 (IntAct/BioGRID) [PMID 32296183]; GPKOW (IntAct/BioGRID) [PMID 32296183]; GRB2 (IntAct/BioGRID) [PMID 32296183]; GYS1 (IntAct/BioGRID) [PMID 32296183]; HDAC4 (IntAct/BioGRID) [PMID 32296183]; HGS (IntAct/BioGRID) [PMID 32296183]; HNRNPLL (BioGRID) [PMID 26871637]; INPP5J (IntAct/BioGRID) [PMID 32296183]; JAKMIP2 (IntAct/BioGRID) [PMID 25416956]; KANK2 (IntAct/BioGRID) [PMID 32296183].
EFHC2 interacts with KCTD7 (IntAct/BioGRID) [PMID 32296183]; KIF9 (IntAct/BioGRID) [PMID 25416956]; L3MBTL2 (IntAct/BioGRID) [PMID 32296183]; LMNB2 (IntAct/BioGRID) [PMID 32296183]; LMO2 (IntAct/BioGRID) [PMID 32296183]; LNX1 (IntAct/BioGRID) [PMID 32296183]; LONRF1 (IntAct/BioGRID) [PMID 25416956, 32296183]; MAEA (IntAct/BioGRID) [PMID 27173435]; MAGOHB (IntAct/BioGRID) [PMID 32296183]; MAPK9 (IntAct/BioGRID) [PMID 25416956, 31515488, 32296183]; MID2 (IntAct/BioGRID) [PMID 32296183]; MISP (IntAct/BioGRID) [PMID 32296183]; MTCL2 (IntAct/BioGRID) [PMID 32296183]; MYLIP (IntAct/BioGRID) [PMID 32296183]; MYO5B (IntAct/BioGRID) [PMID 32296183]; NCDN (IntAct/BioGRID) [PMID 25416956, 32296183]; NCK2 (IntAct/BioGRID) [PMID 25416956]; NDOR1 (IntAct/BioGRID) [PMID 25416956]; NEK6 (IntAct/BioGRID) [PMID 32296183]; NFKBID (IntAct/BioGRID) [PMID 32296183]; NME7 (IntAct/BioGRID) [PMID 32296183]; NR3C1 (BioGRID) [PMID 27803151]; PBLD (IntAct/BioGRID) [PMID 25416956, 31515488, 32296183]; PHF1 (IntAct/BioGRID) [PMID 32296183]; PIBF1 (BioGRID) [PMID 32296183].
EFHC2 interacts with PICK1 (IntAct/BioGRID) [PMID 32296183]; PLOD3 (IntAct/BioGRID) [PMID 25416956, 25910212, 29892012, 31515488, 32296183]; POLR1C (IntAct/BioGRID) [PMID 32296183]; PRKN (BioGRID) [PMID 35256949]; PRPF18 (IntAct/BioGRID) [PMID 32296183]; PTK6 (IntAct/BioGRID) [PMID 25416956, 31515488, 32296183]; QARS1 (IntAct/BioGRID) [PMID 32296183]; RAD51D (IntAct/BioGRID) [PMID 25910212]; RANBP10 (IntAct/BioGRID) [PMID 27173435]; RANBP9 (IntAct/BioGRID) [PMID 27173435]; RCOR3 (IntAct/BioGRID) [PMID 32296183]; RECK (BioGRID) [PMID 32296183]; RHOBTB3 (IntAct/BioGRID) [PMID 32296183]; RMND5A (IntAct/BioGRID) [PMID 27173435]; RUNX1T1 (IntAct/BioGRID) [PMID 25416956, 31515488]; SNRNP25 (IntAct/BioGRID) [PMID 25416956, 32296183]; SPATA18 (IntAct/BioGRID) [PMID 32296183]; SPG21 (IntAct/BioGRID) [PMID 25416956, 32296183]; STK16 (IntAct/BioGRID) [PMID 25416956]; TBC1D1 (IntAct/BioGRID) [PMID 32296183]; TBC1D22B (IntAct/BioGRID) [PMID 32296183]; TEKT4 (IntAct/BioGRID) [PMID 32296183]; TRIM25 (BioGRID) [PMID 29117863]; TRIM42 (IntAct/BioGRID) [PMID 25416956]; TRIM50 (IntAct/BioGRID) [PMID 32296183].
EFHC2 interacts with TSSK3 (IntAct/BioGRID) [PMID 25416956, 32296183]; TUBGCP4 (IntAct/BioGRID) [PMID 19060904]; TXK (IntAct/BioGRID) [PMID 32296183]; U2AF1 (IntAct/BioGRID) [PMID 32296183]; USP2 (IntAct/BioGRID) [PMID 32296183]; WDR26 (IntAct/BioGRID) [PMID 27173435]; YPEL5 (IntAct/BioGRID) [PMID 27173435]; ZBTB16 (IntAct/BioGRID) [PMID 32296183]; ZFHX3 (IntAct/BioGRID) [PMID 32296183]; ZZZ3 (IntAct/BioGRID) [PMID 32296183].